Organism: Homo sapiens
Source: miEAA, miRTarBase mature

microRNAs (1):
hsa-miR-409-3p

microRNA set: PPHLN1
